# main axon

Organism: Canis lupus familiaris
Source: Gene Ontology annotations
Aspect: cellular component
Evidence codes: IBA biological aspect of ancestor; IEA electronic annotation

The main axonal trunk, as opposed to the collaterals; i.e., excluding collaterals, terminal, spines, or dendrites.

Genes annotated directly (2):
- C9orf72 (C9orf72-SMCR8 complex subunit): located in, IEA
- TRIM46 (tripartite motif containing 46): is active in, IBA | located in, IEA

Further genes annotated to more specific terms (25):
ERMN, DLG1, LGI3, LRRC7, TUBB4A, CNTN2, KCNA1, KCNA2, DAG1, KCNAB2, KCNC1, SCN9A, HAPLN2, SCN1A, KCNQ3, KCNAB1, MBP, DAGLA, MYOC, KCNA4, NAV1, CNTNAP2, CHRNA7, MAP2, ANK3

Identifier: GO:0044304
Synonyms: axon trunk
Parent terms: is a cellular anatomical structure; part of axon
Child terms with annotated genes: axolemma (3); node of Ranvier (8); internode region of axon (3); paranode region of axon (2); axon initial segment (10); varicosity (1); juxtaparanode region of axon (6)
